Relations of Homo sapiens CD33 in curated interaction databases, through Pathway Commons

CD33 interacts with BMP10 (IntAct/BioGRID) [PMID 32296183]; C3orf52 (IntAct/BioGRID) [PMID 32296183]; CALM1 (IntAct/BioGRID) [PMID 28514442, 33961781]; CALM2 (IntAct/BioGRID) [PMID 28514442, 33961781]; CALM3 (IntAct/BioGRID) [PMID 28514442, 33961781]; CBL (BioGRID) [PMID 18062779]; COMMD3 (IntAct/BioGRID) [PMID 26186194, 28514442, 33961781]; CXCL9 (IntAct/BioGRID) [PMID 32296183]; CYB5B (IntAct/BioGRID) [PMID 32296183]; EMD (IntAct/BioGRID) [PMID 32296183]; GIMAP5 (IntAct/BioGRID) [PMID 32296183]; HERC3 (IntAct/BioGRID) [PMID 21988832]; KRT31 (IntAct/BioGRID) [PMID 25416956, 32296183]; KRT35 (IntAct/BioGRID) [PMID 32296183]; KRT40 (IntAct/BioGRID) [PMID 25416956]; LEP (IntAct) [PMID 10428856]; PEX19 (IntAct/BioGRID) [PMID 26186194, 28514442, 33961781]; PTPN11 (IntAct/BioGRID/HPRD) [PMID 10206955, 17947393]; PTPN6 (IntAct/BioGRID/HPRD) [PMID 10206955, 10556798, 17947393, 24216507]; RPRM (IntAct/BioGRID) [PMID 32296183]; S100A9 (IntAct) [PMID 24216507]; SAAL1 (BioGRID) [PMID 26186194]; SCD (IntAct/BioGRID) [PMID 32296183]; SLC39A11 (IntAct/BioGRID) [PMID 26186194, 28514442, 33961781]; SRC (HPRD) [PMID 10206955].
CD33 interacts with THSD7A (IntAct/BioGRID) [PMID 32296183]; TLR10 (IntAct) [PMID 25187624]; TLR5 (IntAct) [PMID 25187624]; TMBIM1 (IntAct/BioGRID) [PMID 32296183]; TMEM100 (IntAct/BioGRID) [PMID 32296183]; TMEM243 (IntAct/BioGRID) [PMID 32296183]; TNMD (IntAct/BioGRID) [PMID 32296183]; TNNC1 (BioGRID) [PMID 33961781]; UBIAD1 (IntAct/BioGRID) [PMID 32296183].